Organism: Mus musculus
Source: miEAA, miRWalk GO mature

microRNAs (5):
- mmu-miR-340-5p
- mmu-miR-34b-5p
- mmu-miR-297a-5p
- mmu-miR-503-5p
- mmu-miR-7b-5p

microRNA set: GO0016500 protein hormone receptor activity
